# BARHL1 (BarH like homeobox 1)

Organism: Homo sapiens
Source: ChEA3, Enrichr query co-occurrence library
Content: the 300 genes that most often appear with the factor in gene lists submitted for enrichment analysis

Co-occurring genes (294):
LHX3, SLC6A2, CACNA1A, INSM1, LHX5, LHX2, PCDH8, SKOR1, PAX2, PAX6, DMRTA2, CBLN1, NEUROD2, POU4F1, PAX5, GBX2, UNCX, LMX1B, BDNF, CHD6, GSX1, LHX1, EN1, LMX1A, TINAGL1,
CACNA1B, PLPPR3, PAX3, LPAR1, LHFPL3, NCOA3, LMO1, IRX3, OSER1, PAX7, POU4F3, FOXB1, BARHL2, ONECUT1, IRX2, FEZF2, CASZ1, PAX1, MGAT5B, GFI1, ZIC1, CDH22, PTP4A3, ANK1, NEUROD1,
MAFB, PITX2, NR5A1, EBF1, OTX2, FEV, EMX2, NPPC, GAD1, SYT7, LHX9, POU3F1, EBF3, CDH4, SP8, EN2, SHOX2, SOX1, LGALSL, CDK5R2, POU3F2, GATA3, POU4F2, IGSF21, MSX1,
ATOH1, OLIG3, OTX1, ALX4, SOX17, LHX4, MECOM, GPRIN1, NEUROG2, PRDM16, SEMA5B, KCNB1, ESPN, PXDN, CRMP1, CDH23, IRX1, LOXL2, FOXJ1, EGR1, OLFM1, SP5, OTP, GRM4, UNC5A,
NR2F2, NEUROG1, ONECUT2, CELSR3, AURKB, TWIST2, FOXA2, RUNX1T1, NR2E1, TFAP2A, SLC32A1, DISP3, DPP6, KCNC3, EPHB1, HIC1, TLX3, CELSR1, SIX3, NTNG2, FOXD3, EGR4, NRXN2, BHLHE22, HES5,
TBX2, OLIG2, ATF3, NR4A2, GALNT9, BCL11B, PKMYT1, RTN4RL2, CUX2, RFX4, LGALS12, KLRG1, TMEM163, CACNA1E, POU3F3, IRX5, EOMES, ZIC2, CYP26B1, EBF2, BMP2, VGF, BHLHE40, FOXA1, LBX1,
S100G, EMX1, ZIC4, SEZ6, CHGA, SCRT1, RBFOX1, ESRRG, ECEL1, PHOX2B, MSX2, NEFM, HHAT, PROX1, EYA2, NPTX2, PTPRN2, NHLH1, BARX1, CPLX1, FZD9, SIX1, EGR3, LHX6, ELFN1,
PRMT8, TRPM2, FOS, GATA4, TBX1, SALL3, BMP7, TFAP2C, KCNH2, PRDM13, FOXC2, WNT10A, GRIK3, RUNX3, HAND1, INSM2, SIM2, EFNA5, GLI2, SLC12A5, LHX8, CAMK2B, CPLX2, OLIG1, TLX1,
DLL1, NECTIN1, NR5A2, SYT13, SFRP2, DMBX1, DPYSL4, ISL1, NNAT, PHF21B, NTF3, MEIS2, CAMK2N1, CDX2, TBX4, ADGRB1, IRX4, PITX1, PCDH1, RELN, DBX1, SOX14, SOX11, CXCR4, HCN2,
SOX2, TRIM62, SLC6A17, KCNC1, SALL1, SLIT3, NPAS4, TMEM132E, NGFR, EFNA2, SYT2, CHGB, EVX1, NRN1, HRH3, PTPRU, SRRM4, HMX2, C1QTNF1, CRHR1, ATP2B4, MNX1, NPTX1, GSC, GATA6,
NELL2, CDH19, EGR2, WNT3A, LY6H, ADCYAP1, CBFA2T3, LRRN2, ZBTB16, MAPK8IP2, HOXC4, TFAP2B, HES6, PRDM12, ASCL1, MEIS1, NOL3, RARA, PRRX1, PTF1A, VSTM2L, HS3ST3B1, SOX21, LRIG1, DLX2,
LEF1, DLGAP3, JPH3, NTN1, CELF4, VAX1, POU2F2, GAD2, SCRT2, EVX2, NHLH2, VSIG2, AJAP1, ABTB3, FOXC1, NR2F1, DRGX, HOXC13, KLHDC8A
